# regulation of protein localization to membrane

Organism: Rattus norvegicus
Source: Gene Ontology annotations
Aspect: biological process
Evidence codes: IBA biological aspect of ancestor

Any process that modulates the frequency, rate or extent of protein localization to membrane.

Genes annotated directly (3):
- Gpc1 (glypican 1): involved in, IBA
- Gpc2 (glypican 2): involved in, IBA
- Gpc3 (glypican 3): involved in, IBA

Further genes annotated to more specific terms (205):
Vps26b, Akt1, Ar, Necab2, Kif2c, Ppfia1, Gripap1, Cltc, Itgb1, Ins2, Arhgap44, Epb41l3, Mesd, Stac2, Rhog, Wnk4, Prkaca, Ptpn9, Ap2b1, Prkn, Ift27, Atp2b4, Musk, Olfm1, Rhoq,
Pik3r2, Commd1, Nrxn1, Acsl3, Lama1, Mrap, Rack1, Lztfl1, Shank3, Snx27, Shisa7, Itga3, Mmp14, Agr2, Prkci, Actr3, Lypd1, Zdhhc5, Mir223, Camk2a, Camk2b, Hras, Vamp4, Arrb1, Arf6,
Cnst, Sqstm1, Ldlrap1, Pparg, Zmynd8, Sorbs2, Epb41l1, Zdhhc2, Mrap2, Trem2, Numb, Stx3, Dlg4, Atp2c1, Anxa13, Agrn, Crkl, Lrp1, Prnp, Dbn1, Zdhhc7, Cdk5, Abi3, Magi2, Vamp7,
Grk2, Csk, Nkd2, Grm1, Lamc1, Crhbp, Rab11a, Gpc6, Rab11fip2, Nbea, Lgals3, Stx4, Csrp3, Ramp3, Cib1, Kalrn, Tmem108, Rer1, Ogt, Wnk3, Prkcz, Lrp4, Dlg1, Ap2m1, Vil1,
Pkp1, Sptbn1, Lamb1, Wnk1, Tnf, Tmbim1, Shisa6, Pid1, Dsg1, Slc30a1, Pick1, Gpc4, Cd81, Rap1a, Aldh7a1, Nlgn2, Ssh1, Nsf, Hectd1, Grip1, Dsg3, Tmed2, Cript, Map2k1, Vti1b,
Tmem59, Cacna2d2, Fzd9, Tgfb1, Frrs1l, Slc7a11, Mest, Pik3ca, Tnik, Lypla1, Pkdcc, Picalm, Lyplal1, Myo5b, Sfn, Epha2, Dab2, Wnt3a, Egfr, Pdpk1, Gper1, Ppp2r5a, Cdh2, Epm2a, Sorbs1,
Appl1, Gabarap, Adam10, Ghsr, Rangrf, Pgrmc1, Clip3, Pik3r1, Git1, Gsn, Myo5a, Ezr, Camk2d, Sirt6, Pdzk1, Dpp6, Gsk3b, Csnk2a1, Cln3, Akap5, Tnfaip6, Arhgef16, Slc5a3, Cnpy4, Stac,
Dag1, Exoc4, Ngdn, Dpp10, Cacng2, Myo5c, Traf6, Neto2, Gbp1, Kcnj11, Clasp2, Vps4a, Cplx1, Rapgef4, Cdh1, Lrrc15, Nhlrc1, Efcab7, Pls1, Stac3, Camk2g, Neto1, Ptn, Cyld, Epha3,
Kif5b, Actb, Bcl2l1, Ppp1r9b, Iqsec2

Identifier: GO:1905475
Synonyms: regulation of protein localisation in membrane; regulation of protein localization in membrane
Parent terms: is a regulation of protein localization; is a regulation of cellular localization
Regulates: regulates protein localization to membrane
Child terms with annotated genes: regulation of neurotransmitter receptor localization to postsynaptic specialization membrane (30); regulation of exocytic insertion of neurotransmitter receptor to postsynaptic membrane (2); regulation of protein targeting to vacuolar membrane (1); regulation of postsynaptic density protein 95 clustering (5); regulation of protein localization to plasma membrane (128); regulation of protein localization to ciliary membrane (5); regulation of receptor clustering (31); regulation of t-SNARE clustering (1); regulation of protein localization to basolateral plasma membrane (1); negative regulation of protein localization to membrane (41); positive regulation of protein localization to membrane (98)
